# GO0080182 histone h3 k4 trimethylation

Organism: Homo sapiens
Source: miEAA, miRWalk GO mature

microRNAs (20):
hsa-let-7b-5p hsa-let-7c-5p hsa-let-7d-5p hsa-miR-101-3p hsa-miR-1227-3p hsa-miR-128-3p hsa-miR-1301-3p hsa-miR-16-5p hsa-miR-17-5p hsa-miR-193a-3p hsa-miR-196b-5p hsa-miR-19b-3p hsa-miR-20a-5p hsa-miR-221-3p hsa-miR-26a-5p hsa-miR-26b-5p hsa-miR-320a-3p hsa-miR-320b hsa-miR-335-5p hsa-miR-484
